b302
Homo sapiens, Harmonizome dataset GeneRIF Biological Term Annotations

Set type: biological term
Association: gene-biological term associations from literature-supported statements describing functions of genes
Measurement: association by literature curation

Genes (7):
- BTN3A1 (butyrophilin subfamily 3 member A1)
- CASP1 (caspase 1)
- ERMAP (erythroblast membrane associated protein (Scianna blood group))
- IL1B (interleukin 1 beta)
- MEFV (MEFV innate immunity regulator, pyrin)
- TRIM22 (tripartite motif containing 22)
- TRIM5 (tripartite motif containing 5)
